Pathway: GPCRs class C metabotropic glutamate pheromone
Species: Rattus norvegicus
Database: Wikipathways, Enrichment Map gene sets
Identifier: WP42

Genes (15):
- Casr (calcium-sensing receptor)
- Gabbr1 (gamma-aminobutyric acid type B receptor subunit 1)
- Gabbr2 (gamma-aminobutyric acid type B receptor subunit 2)
- Gprc5a (G protein-coupled receptor, class C, group 5, member A)
- Gprc5b (G protein-coupled receptor, class C, group 5, member B)
- Gprc5c (G protein-coupled receptor, class C, group 5, member C)
- Gprc5d (G protein-coupled receptor, class C, group 5, member D)
- Grm1 (glutamate metabotropic receptor 1)
- Grm2 (glutamate metabotropic receptor 2)
- Grm3 (glutamate metabotropic receptor 3)
- Grm4 (glutamate metabotropic receptor 4)
- Grm5 (glutamate metabotropic receptor 5)
- Grm6 (glutamate metabotropic receptor 6)
- Grm7 (glutamate metabotropic receptor 7)
- Grm8 (glutamate metabotropic receptor 8)
